common variable immunodeficiency 10
Drosophila melanogaster, Alliance of Genome Resources disease annotations

A common variable immunodeficiency that has material basis in heterozygous mutation in the NFKB2 gene on chromosome 10q24.

Identifier: DOID:0081152
Synonyms: common variable immunodeficiency with central adrenal insufficiency; CVID10; DAVID; deficit in anterior pituitary function and variable immunodeficiency; NFKB2-RELATED DISORDER
Parent terms: is a autosomal dominant disease; is a common variable immunodeficiency
Evidence codes: IEA electronic annotation

Associated genes (1):
- Rel (Relish): implicated via orthology, IEA based on NFKB2 (Hsa)
